glycine hydroxymethyltransferase activity
Bos taurus, Gene Ontology annotations

Catalysis of the reaction: (6R)-5,10-methylene-5,6,7,8-tetrahydrofolate + glycine + H2O = (6S)-5,6,7,8-tetrahydrofolate + L-serine.

Identifier: GO:0004372
Parent terms: is a hydroxymethyl-, formyl- and related transferase activity
Aspect: molecular function
Evidence codes: IBA biological aspect of ancestor; IEA electronic annotation; ISS sequence or structural similarity

Genes annotated directly (2):
- SHMT1 (serine hydroxymethyltransferase 1): enables, IEA; IBA; ISS
- SHMT2 (serine hydroxymethyltransferase 2): enables, IEA; ISS; IBA
